positive regulation of ATP biosynthetic process
Macaca mulatta, Gene Ontology annotations

Any process that activates or increases the frequency, rate or extent of ATP biosynthetic process.

Identifier: GO:2001171
Synonyms: positive regulation of ATP anabolism; positive regulation of ATP biosynthesis; positive regulation of ATP formation; positive regulation of ATP synthesis
Parent terms: is a positive regulation of purine nucleotide biosynthetic process; is a positive regulation of ATP metabolic process; is a regulation of ATP biosynthetic process
Regulates: positively regulates ATP biosynthetic process
Aspect: biological process
Evidence codes: IEA electronic annotation

Genes annotated directly (3):
- PID1 (phosphotyrosine interaction domain containing 1): involved in, IEA
- TREM2 (triggering receptor expressed on myeloid cells 2): involved in, IEA
- VCP (valosin containing protein): involved in, IEA
